# negative regulation of protein secretion

Organism: Xenopus tropicalis
Source: Gene Ontology annotations
Aspect: biological process
Evidence codes: IBA biological aspect of ancestor; IEA electronic annotation; ISS sequence or structural similarity

Any process that stops, prevents, or reduces the frequency, rate or extent of the controlled release of a protein from a cell.

Genes annotated directly (3):
- rhbdf2 (rhomboid 5 homolog 2): acts upstream of or within, ISS
- rhbdf1 (rhomboid 5 homolog 1): acts upstream of or within, IEA
- sergef (secretion regulating guanine nucleotide exchange factor): involved in, IBA

Further genes annotated to more specific terms (2):
foxo1, chga

Identifier: GO:0050709
Synonyms: down regulation of protein secretion; down-regulation of protein secretion; downregulation of protein secretion
Parent terms: is a regulation of protein secretion; is a negative regulation of protein transport; is a negative regulation of secretion by cell
Regulates: negatively regulates protein secretion
Child terms with annotated genes: negative regulation of insulin secretion (2)
